ZNF442 (zinc finger protein 442)
Homo sapiens, ChEA3, ARCHS4 co-expression library

Content: the 300 genes whose expression follows the factor's most closely across public RNA-seq samples

Co-expressed genes (300):
U2AF2, FAM221A, LHFPL5, TCF23, CA5A, ZNF713, PKD1L2, ATXN7L3, SZRD1, APH1A, ZBTB8B, MPV17L, SPATA6L, GANAB, ADAM32, HCAR1, GNB1, PRPF19, ZNF793, CCDC122, RAB35, HNRNPL, NPFFR1, NACC1, ASPA,
TIGD1, KIR3DX1, OR7D2, AP4S1, OLA1P3, HDGF, ZNF774, TRIM73, PRRC2A, UPF1, PPP5D1P, NELFB, ISY1-RAB43, PRKCSH, USP5, TRAF7, ZNF674, MOGS, ZNF891, ARF3, CFAP69, ABCA9, WTIP, HNRNPUL1, TSLIG3C,
PCDHGA8, NXNL2, TLCD2, NOP9, BAG6, TRIM28, PCDHA4, ACOT11, MOGAT3, FOXL2NB, EIF4G1, MCF2L2, UBTF, MORN3, HTN1, ZBTB8A, ZNF556, PPP6R1, KIF6, GALR1, CATSPERG, GTF2IRD2, TAOK2, EEF2, MINK1,
TMEM266, CHMP4B, IZUMO2, FAM228B, EFCAB6, INTU, SMG5, CAPNS1, EIF4H, NFE2L1, LINC02210, ZNF665, FAM168B, AKR1B15, RGPD5, F2RL3, CFAP221, PBX2, LRRC59, TMEM212, WDR1, RAB1B, ADGRD2, RILPL1, HYKK,
CFAP92, CA5B, YKT6, RAD23B, PES1, SDF4, HNRNPUL2-BSCL2, INPPL1, MRPS17P1, TPH2, LRRC74B, PLEKHD1, AKT1, NUGGC, SNRNP70, ZNF716, INO80C, TMEM105, BLTP2, RAB5C, DMAC2L, LMNB2, ZNF506, PTPA, TOGARAM2,
PKM, POU5F2, PPP1R9B, FAM227A, GTF2IP7, SART1, PCBD2, LRRC57, EPPIN, MGAT4B, BCAS4, TMEM213, WDPCP, KCTD19, PCDHB1, NUCB1, TMC2, CARM1, CYP27C1, SREBF2, EFCAB12, AMD1P4, SCAF1, CCDC30, SH3BP5L,
CCNB3P1, INTS1, ARHGDIA, LASP1, C5AR2, CATSPERB, YBX1, ASB3, PGBD4, NMNAT1, SLFN12L, CABP4, TRIM72, CLN5, GLYR1, HIRA, SLC35E3, FRK, SEPTIN9, CENPB, ERF, HNRNPAB, ZNF431, KDM5C, ATP1A4,
DAZAP1, GNB2, PSMD3, MAZ, ZDHHC15, CCDC169, OPRD1, PDE4C, CSNK1G2, PDCD6IPP2, HNRNPUL2, SBF1, P2RX5-TAX1BP3, AGO3, SLC36A2, PDZD7, CEACAM22P, FBXO15, SSRP1, GSTO2, ZNF385C, CLUH, DCAF15, TLE5, VARS1,
DNAJC5, CCDC125, SEC61A1, ZNF382, SPIRE2, SF3A1, ZNF850, SLC14A2, MAP3K15, STPG1, TMEM259, NCMAP, PDE11A, KCNV1, MTA2, HELB, PCDHGA6, CTDNEP1, USHBP1, TCEANC2, ACIN1, ACBD7, ZNF598, FLII, SLC52A1,
CNKSR3, LDHAL6CP, ANKRD52, EIF5A, XPNPEP3, ANAPC2, ZDHHC5, LSM14B, FER1L5, GPR82, TSPAN10, LRRC36, SGK3, FBXL19, PLA2G4C, PAAF1, ZNF99, SLC25A16, LAMP1, NPAP1, HNRNPK, KCNE4, TMEM192, NMTRS-TGA3-1, IGHD1-1,
IGHD1-14, IGHD1-20, IGHD1-26, IGHD1-7, IGHD1OR15-1A, IGHD1OR15-1B, IGHD2-21, IGHD4-11, IGHD4-17, IGHD4-23, IGHD4-4, IGHD4OR15-4A, IGHD4OR15-4B, IGHD5-12, IGHD5-18, IGHD5-24, IGHD5-5, IGHD5OR15-5A, IGHD5OR15-5B, IGHD6-13, IGHD6-19, IGHD6-25, IGHD6-6, IGHD7-27, IGHVIII-22-2,
TRBD1, TRDD1, TRDD2, TRDD3, TRIM60P10Y, ELOCP4, ETFBKMT, ZNF829, ZNF785, ZNF383, RPAP2, SLC26A8, IGHD3OR15-3A, IGHD3OR15-3B, ZNF26, PNPLA6, TPD52L2, TSPY21P, ELOCP13, ZNF8, TFAP4, YWHAEP2, TPTE2P2, GABPB2, KRTAP5-14P
